Organism: Homo sapiens
Source: HGNC gene groups

Members (3):
- ADGRB3 (adhesion G protein-coupled receptor B3)
- ADGRB1 (adhesion G protein-coupled receptor B1)
- ADGRB2 (adhesion G protein-coupled receptor B2)

Gene group: Adhesion G protein-coupled receptors, subfamily B (ADGRB)
Identifier: HGNC group 912
Parent terms: subgroup of Adhesion G protein-coupled receptors (ADGR)
